autoimmune polyendocrine syndrome type 2
Rattus norvegicus, Alliance of Genome Resources disease annotations

An autoimmune polyendocrine syndrome that is characterized by abnormal functioning of the immune system that causes auto-reactivity against endocrine organs. It is more heterogeneous and has not been linked to one gene.

Identifier: DOID:0050168
Synonyms: APS2; autoimmune polyendocrine syndrome type II; autoimmune polyglandular syndrome type II; multiple endocrine deficiency syndrome, type 2; polyglandular autoimmune syndrome, type 2; polyglandular deficiency syndrome, type 2
Parent terms: is a autoimmune polyendocrine syndrome
Evidence codes: IEA electronic annotation

Associated genes (5):
- RT1-B (RT1 class II, locus B): implicated via orthology, IEA based on HLA-DQB1 (Hsa)
- RT1-Ba (RT1 class II, locus Ba): implicated via orthology, IEA based on HLA-DQA1 (Hsa)
- RT1-Bb (RT1 class II, locus Bb): implicated via orthology, IEA based on HLA-DQB1 (Hsa)
- RT1-Db1 (RT1 class II, locus Db1): implicated via orthology, IEA based on HLA-DRB1 (Hsa)
- RT1-Db2 (RT1 class II, locus Db2): implicated via orthology, IEA based on HLA-DRB1 (Hsa)
